Organism: Xenopus tropicalis
Source: Alliance of Genome Resources disease annotations
Evidence codes: IEA electronic annotation

Associated genes (3):
- alas2 (5'-aminolevulinate synthase 2): implicated via orthology, IEA based on ALAS2 (Hsa)
- fech (ferrochelatase): implicated via orthology, IEA based on FECH (Hsa)
- uros (uroporphyrinogen III synthase): implicated via orthology, IEA based on UROS (Hsa), Uros (Mmu); IEA based on UROS (Hsa), Uros (Rno)

Disease: cutaneous porphyria
An autosomal recessive porphyria that is due to a deficiency of UROPORPHYRINOGEN III SYNTHASE in the BONE MARROW; also known as congenital erythropoietic porphyria. This disease is characterized by SPLENOMEGALY; ANEMIA; photosensitivity; cutaneous lesions; accumulation of hydroxymethylbilane; and increased excretion of UROPORPHYRINS and COPROPORPHYRINS.
Identifier: DOID:13271
Synonyms: CEP; congenital erythropoietic porphyria; deficiency of uroporphyrinogen III synthase; Erythropoietic Porphyrias; Gunther's Disease; Gunther Disease
Parent terms: is a porphyria; is a Genetic Skin Diseases
